Sideroblastic anemia
Homo sapiens, Enrichr library DisGeNET

Set type: genes associated with a disease
Resource: https://www.disgenet.org

Genes (27):
LARS2 MT-ATP6 ISCU FECH WFS1 ALAS2 YARS1 GDF15 YARS2 SLC19A2 JAK2 GLRX5 SLC25A38 ABCB7 MT-CO1 HSPA9 FXN SOD2 HFE PUS1 FTMT ABCB6 RARS1 ALAS1 ADA
NDUFB11 TRNT1
